microRNA: cfa-miR-188
Species: Canis lupus familiaris
Database: miRDB v6.0
Method: targets predicted by MirTarget, scored from 50 to 100; a score above 80 is most likely real

Predicted targets, score 80 to 90 (20):
USP28, F2R, SLC35F3, MEF2C, TMPRSS5, ABT1, SLC22A3, RICTOR, TOMM70, PDE10A, PHACTR2, RNF170, ESR1, SLC12A6, CCDC6, FOXN2, APP, MARS2, MCMDC2, FBXW7

Predicted targets, score 90 to 100 (11):
- PCDH9 (protocadherin 9)
- NBEA (neurobeachin)
- ZFP91 (ZFP91 zinc finger protein, atypical E3 ubiquitin ligase)
- ITGB8 (integrin subunit beta 8)
- SRSF7 (serine and arginine rich splicing factor 7)
- PHF3 (PHD finger protein 3)
- NFXL1 (nuclear transcription factor, X-box binding like 1)
- CPNE8 (copine 8)
- ZNF281 (zinc finger protein 281)
- SELENOT (selenoprotein T)
- AP1S2 (adaptor related protein complex 1 subunit sigma 2)

Transcript models since retired from RefSeq, score 80 or more (51):
- XM_003435528
- XM_005615522
- XM_005615565
- XM_005615566
- XM_005618124
- XM_005618186
- XM_005619757
- XM_005619759
- XM_005622275
- XM_005625443
- XM_005628168
- XM_005628606
- XM_005629339
- XM_005629406
- XM_005629787
- XM_005630334
- XM_005630335
- XM_005634698
- XM_005635468
- XM_005640003
- XM_014107375
- XM_014109415
- XM_014110125
- XM_014110398
- XM_014110399
- XM_014110400
- XM_014110401
- XM_014110916
- XM_014112264
- XM_014112265
- XM_014112735
- XM_014113092
- XM_014113096
- XM_014113099
- XM_014113107
- XM_014113109
- XM_014113112
- XM_014113124
- XM_014113126
- XM_014113128
- XM_014113411
- XM_014113414
- XM_014114137
- XM_014118253
- XM_014119017
- XM_014119018
- XM_014119019
- XM_545282
- XM_546518
- XM_845227
- XM_850110
